Organism: Homo sapiens
Source: DSigDB
Evidence: ChEMBL activity

Targets (26):
- CAPN1 (calpain 1)
- CTSB (cathepsin B)
- CTSL (cathepsin L)
- F12 (coagulation factor XII)
- F2 (coagulation factor II, thrombin)
- PLAT (plasminogen activator, tissue type)
- PLG (plasminogen)
- PSMA1 (proteasome 20S subunit alpha 1)
- PSMA2 (proteasome 20S subunit alpha 2)
- PSMA3 (proteasome 20S subunit alpha 3)
- PSMA4 (proteasome 20S subunit alpha 4)
- PSMA5 (proteasome 20S subunit alpha 5)
- PSMA6 (proteasome 20S subunit alpha 6)
- PSMA7 (proteasome 20S subunit alpha 7)
- PSMA8 (proteasome 20S subunit alpha 8)
- PSMB1 (proteasome 20S subunit beta 1)
- PSMB10 (proteasome 20S subunit beta 10)
- PSMB11 (proteasome subunit beta 11)
- PSMB2 (proteasome 20S subunit beta 2)
- PSMB3 (proteasome 20S subunit beta 3)
- PSMB4 (proteasome 20S subunit beta 4)
- PSMB5 (proteasome 20S subunit beta 5)
- PSMB6 (proteasome 20S subunit beta 6)
- PSMB7 (proteasome 20S subunit beta 7)
- PSMB8 (proteasome 20S subunit beta 8)
- PSMB9 (proteasome 20S subunit beta 9)

Compound: Velcade(Bortezomib)
